Organism: Homo sapiens
Source: Enrichr library DisGeNET
Set type: genes associated with a disease
Resource: https://www.disgenet.org

Genes (131):
- ABCA4 (ATP binding cassette subfamily A member 4)
- ADAM9 (ADAM metallopeptidase domain 9)
- ADGRV1 (adhesion G protein-coupled receptor V1)
- AGBL5 (AGBL carboxypeptidase 5)
- AIPL1 (AIP like 1 HSP90 co-chaperone)
- ARL6 (ARF like GTPase 6)
- ATF6 (activating transcription factor 6)
- BBS4 (Bardet-Biedl syndrome 4)
- BEST1 (bestrophin 1)
- CABP4 (calcium binding protein 4)
- CACNA1A (calcium voltage-gated channel subunit alpha1 A)
- CACNA1F (calcium voltage-gated channel subunit alpha1 F)
- CACNA2D4 (calcium voltage-gated channel auxiliary subunit alpha2delta 4)
- CDH23 (cadherin related 23)
- CDHR1 (cadherin related family member 1)
- CEP78 (centrosomal protein 78)
- CFAP418 (cilia and flagella associated protein 418)
- CHM (CHM Rab escort protein)
- CIB2 (calcium and integrin binding family member 2)
- CLRN1 (clarin 1)
- CNGA1 (cyclic nucleotide gated channel subunit alpha 1)
- CNGA3 (cyclic nucleotide gated channel subunit alpha 3)
- CNGB1 (cyclic nucleotide gated channel subunit beta 1)
- CNGB3 (cyclic nucleotide gated channel subunit beta 3)
- CNNM4 (cyclin and CBS domain divalent metal cation transport mediator 4)
- CRX (cone-rod homeobox)
- DRAM2 (DNA damage regulated autophagy modulator 2)
- DYNLT3 (dynein light chain Tctex-type 3)
- ELOVL4 (ELOVL fatty acid elongase 4)
- ERG (ETS transcription factor ERG)
- EYS (EGF-like photoreceptor maintenance factor)
- FAM161A (FAM161 centrosomal protein A)
- FLVCR1 (FLVCR choline and heme transporter 1)
- FSCN2 (fascin actin-bundling protein 2, retinal)
- GGCX (gamma-glutamyl carboxylase)
- GNAT1 (G protein subunit alpha transducin 1)
- GNB3 (G protein subunit beta 3)
- GPR179 (G protein-coupled receptor 179)
- GRK1 (G protein-coupled receptor kinase 1)
- GRM6 (glutamate metabotropic receptor 6)
- GUCA1A (guanylate cyclase activator 1A)
- GUCY2D (guanylate cyclase 2D, retinal)
- HARS1 (histidyl-tRNA synthetase 1)
- HGSNAT (heparan-alpha-glucosaminide N-acetyltransferase)
- HK1 (hexokinase 1)
- IMPDH1 (inosine monophosphate dehydrogenase 1)
- IMPG2 (interphotoreceptor matrix proteoglycan 2)
- KCNJ13 (potassium inwardly rectifying channel subfamily J member 13)
- KCNV2 (potassium voltage-gated channel modifier subfamily V member 2)
- LRAT (lecithin retinol acyltransferase)
- LRIT3 (leucine rich repeat, Ig-like and transmembrane domains 3)
- MAK (male germ cell associated kinase)
- MAPRE3 (microtubule associated protein RP/EB family member 3)
- MERTK (MER proto-oncogene, tyrosine kinase)
- MFRP (membrane frizzled-related protein)
- MT-TS2 (mitochondrially encoded tRNA serine 2 (AGU/C))
- MVK (mevalonate kinase)
- MYO7A (myosin VIIA)
- NR2E3 (nuclear receptor subfamily 2 group E member 3)
- NRL (neural retina leucine zipper)
- NYX (nyctalopin)
- OAT (ornithine aminotransferase)
- OPN1LW (opsin 1, long wave sensitive)
- OPN1MW (opsin 1, medium wave sensitive)
- OTC (ornithine transcarbamylase)
- PCARE (photoreceptor cilium actin regulator)
- PCDH15 (protocadherin related 15)
- PCYT1A (phosphate cytidylyltransferase 1A, choline)
- PDE6A (phosphodiesterase 6A)
- PDE6B (phosphodiesterase 6B)
- PDE6G (phosphodiesterase 6G)
- PDE6H (phosphodiesterase 6H)
- PDZD7 (PDZ domain containing 7)
- PEX1 (peroxisomal biogenesis factor 1)
- PEX10 (peroxisomal biogenesis factor 10)
- PEX11B (peroxisomal biogenesis factor 11 beta)
- PEX12 (peroxisomal biogenesis factor 12)
- PEX13 (peroxisomal biogenesis factor 13)
- PEX14 (peroxisomal biogenesis factor 14)
- PEX16 (peroxisomal biogenesis factor 16)
- PEX19 (peroxisomal biogenesis factor 19)
- PEX2 (peroxisomal biogenesis factor 2)
- PEX26 (peroxisomal biogenesis factor 26)
- PEX3 (peroxisomal biogenesis factor 3)
- PEX5 (peroxisomal biogenesis factor 5)
- PEX6 (peroxisomal biogenesis factor 6)
- PEX7 (peroxisomal biogenesis factor 7)
- PHYH (phytanoyl-CoA 2-hydroxylase)
- PITPNM3 (PITPNM family member 3)
- POC1B (POC1 centriolar protein B)
- POMGNT1 (protein O-linked mannose N-acetylglucosaminyltransferase 1 (beta 1,2-))
- PROM1 (prominin 1)
- PRPF3 (pre-mRNA processing factor 3)
- PRPF31 (pre-mRNA processing factor 31)
- PRPF4 (pre-mRNA splicing tri-snRNP complex factor PRPF4)
- PRPF8 (pre-mRNA processing factor 8)
- PRPH2 (peripherin 2)
- RAB28 (RAB28, member RAS oncogene family)
- RAX2 (retina and anterior neural fold homeobox 2)
- RBP3 (retinol binding protein 3)
- RDH5 (retinol dehydrogenase 5)
- REEP6 (receptor accessory protein 6)
- RHO (rhodopsin)
- RIMS1 (regulating synaptic membrane exocytosis 1)
- RLBP1 (retinaldehyde binding protein 1)
- ROM1 (retinal outer segment membrane protein 1)
- RP1 (RP1 axonemal microtubule associated)
- RP2 (RP2 activator of ARL3 GTPase)
- RP9 (RP9 pre-mRNA splicing factor)
- RPE65 (retinoid isomerohydrolase RPE65)
- RPGR (retinitis pigmentosa GTPase regulator)
- RPGRIP1 (RPGR interacting protein 1)
- SAG (S-antigen visual arrestin)
- SEMA4A (semaphorin 4A)
- SLC24A1 (solute carrier family 24 member 1)
- SLC7A14 (solute carrier family 7 member 14)
- SNRNP200 (small nuclear ribonucleoprotein U5 subunit 200)
- TIMP3 (TIMP metallopeptidase inhibitor 3)
- TRNT1 (tRNA nucleotidyl transferase 1)
- TRPM1 (transient receptor potential cation channel subfamily M member 1)
- TTC8 (tetratricopeptide repeat domain 8)
- TTLL5 (tubulin tyrosine ligase like 5)
- TTPA (alpha tocopherol transfer protein)
- TULP1 (TUB like protein 1)
- UNC119 (unc-119 lipid binding chaperone)
- USH1C (USH1 protein network component harmonin)
- USH1G (USH1 protein network component sans)
- USH2A (usherin)
- WHRN (whirlin)
- ZNF408 (zinc finger protein 408)
- ZNF513 (zinc finger protein 513)

Set: Night Blindness
